Curated Gene Ontology annotations of one organism
Evidence codes: EXP inferred from experiment; ISS sequence or structural similarity

extracellular region (cellular component, GO:0005576)
- P0DUC7 (Contryphan Li981): located in, EXP PMID:28400262
- P0DUC6 (Contryphan Li1044/Li965): located in, EXP PMID:28400262
- P0DUC8 (Contryphan Li834): located in, EXP PMID:28400262
- L8BU87 (Alpha-conotoxin LvIA): located in, ISS

Organism: Conus lividus
